endoderm formation (GO:0001706)
Rattus norvegicus, miEAA, GO Annotations indirect mature

microRNAs (2):
rno-miR-1-3p, rno-miR-200a-3p
